EPYC
Homo sapiens, Harmonizome dataset Pathway Commons Protein-Protein Interactions

epiphycan. Dermatan sulfate proteoglycan 3 is a member of the small leucine-rich repeat proteoglycan family. This gene is composed of seven exons. It regulates fibrillogenesis by interacting with collagen fibrils and other extracellular matrix proteins. [provided by RefSeq, Jul 2008] (NCBI Entrez Gene Database, 1833)

Link: http://www.ncbi.nlm.nih.gov/gene/1833
Set type: interacting protein
Association: protein-protein associations from low-throughput or high-throughput protein-protein interaction data
Measurement: association by data aggregation

Genes (70):
SERPINA1, KLC1, KIAA0753, SHBG, APOA4, KNG1, FGB, COL6A6, C4BPB, HP, APOC2, IGHG2, OPTN, UBE2L3, SAA2, CP, ASPM, IGLL5, CFH, C1S, C4BPA, TTR, CFB, APOM, HPR,
HRG, A1BG, C4A, ITIH2, ITIH4, GC, APOA1, SERPIND1, ALB, LBP, SPTLC2, FGG, GCC2, KIRREL1, C6, IGLC2, DNA2, LUM, PROS1, AHSG, PON3, C1R, DUOX1, APOC1, FGA,
AMBP, A2M, CD5L, TRIM33, FN1, C9, PLG, APOC3, PON1, APCS, F2, SAA4, C3, APOA2, CLU, IGFALS, VTN, ITIH1, APOE, ORM2
